Disease: non-syndromic X-linked intellectual disability 30
Species: Homo sapiens
Database: Rat Genome Database disease ontology annotations
Description: A non-syndromic X-linked intellectual disability characterized by moderate to severe intellectual disability that has material basis in hemizygous mutation in the PAK3 gene on chromosome Xq23.
Identifier: DOID:0112051
Synonyms: INTELLECTUAL DISABILITY, X-LINKED 30; MRX30; MRX47; XLID30; X-linked intellectual developmental disorder 30; X-linked mental retardation 30
Parent terms: is a non-syndromic X-linked intellectual disability; is a X-linked recessive disease
Evidence codes: EXP inferred from experiment; IAGP association of genotype and phenotype; ISS sequence or structural similarity

Genes annotated directly (1):
- PAK3 (p21 (RAC1) activated kinase 3): EXP from CTD; IAGP from ClinVar; IAGP from OMIM; 6 more
